Phenotype: metathoracic segment border muscle cell
Species: Drosophila melanogaster
Database: FlyBase phenotype annotations (phenotypic class, or the anatomical structure affected)
Description: Any muscle cell (FBbt:00005074) that is part of some metathoracic segment border muscle (FBbt:00058404).
Identifier: FBbt:00000573
Synonyms: T3 pit cell; T3 SBM cell
Parent terms: is a segment border muscle cell; is a metathoracic lateral transverse muscle cell; part of metathoracic segment border muscle

Genes whose perturbation gives this phenotype (1):
- insc (inscuteable): insc<3> PMID:9347916
